# Neural cells, Frontal cortex

Organism: Mus musculus
Source: singleCellBase
Tissue: Frontal cortex

Markers, PMID 31519873 (1):
Slc17a7

Markers, PMID 31519873 (1):
Slc17a7

Markers, PMID 31519873 (1):
- Slc17a7 (solute carrier family 17 (sodium-dependent inorganic phosphate cotransporter), member 7)

Markers, PMID 31519873 (1):
Gad2

Markers, PMID 31519873 (1):
Gad2

Markers, PMID 31519873 (1):
Gad2

Markers, PMID 31519873 (1):
Snap25

Markers, PMID 31519873 (1):
- Snap25 (synaptosomal-associated protein 25)

Markers, PMID 31519873 (1):
Snap25

Markers, PMID 31606247 (1):
Igfbpl1

Markers, PMID 31606247 (1):
Camk2a

Markers, PMID 31711176 (3):
Ephb1, Foxp2, Tle4

Markers, PMID 31711176 (2):
- Tshz2 (teashirt zinc finger family member 2)
- Trhr (thyrotropin releasing hormone receptor)

Markers, PMID 31711176 (2):
Mdga1, Pou3f1

Markers, PMID 31711176 (2):
- Rou3f1
- Rorb (RAR-related orphan receptor beta)

Markers, PMID 31711176 (1):
Oprk1

Markers, PMID 31711176 (1):
Htr3a

Markers, PMID 31711176 (1):
Lamp5

Markers, PMID 31711176 (1):
Sst

Markers, PMID 31711176 (1):
Cdca7

Markers, PMID 31711176 (1):
- Lhx5 (LIM homeobox protein 5)

Markers, PMID 31711176 (3):
- Htr3a (5-hydroxytryptamine (serotonin) receptor 3A)
- Lamp5 (lysosomal-associated membrane protein family, member 5)
- Sst (somatostatin)

Markers, PMID 31711176 (2):
- Cdca7 (cell division cycle associated 7)
- Sp9 (trans-acting transcription factor 9)

Subtypes: Excitatory neurons; Inhibitory neurons; Neurons; Interneurons; Pyramidal neurons; L6 CThPNs; L5 near-projecting neurons (NPNs); L2/3 IT; L2/5 IT; L6 ITPNs; 5-HT3R; LAMP5; SST; Mig.INT; CR; Migrating cortical interneurons
Papers: Cell type-specific transcriptional programs in Mouse prefrontal cortex during adolescence and addiction | Recapitulation and Reversal of Schizophrenia-Related Phenotypes in Setd1a-Deficient Mouse | Cortical_oxp2_upports Behavioral Flexibility and Developmental Dopamine D1 Receptor Expression
